Cervicitis
Homo sapiens, Human Phenotype Ontology gene annotations

Inflammation of the uterine cervix.

Identifier: HP:0030160
Synonyms: Uterine cervicitis; Uterine cervix inflammation
Parent terms: is a Abnormal uterine cervix morphology

Genes with this phenotype in their diseases (1):
- PLG (plasminogen): Hypoplasminogenemia (ORPHA:722, occasional)
